Transcription factor: FOXP4 (forkhead box P4)
Species: Homo sapiens
Database: ChEA3 tissue library, upper GI
Content: genes co-expressed with the factor in samples of this tissue

Co-expressed genes (300):
GATA6, AC234582.2, VSIG2, ANXA10, UNC5CL, AGR2, HMGCS2, UGT2A3, CYSTM1, GATA5, CARNS1, HMX3, KIF12, CLDN18, SLC39A5, GCNT1, ATP4A, COL27A1, STARD10, LYZ, PRDM16, MYRF, WDR6, TRIM50, CDC42EP1,
VILL, GATA4, EPCAM, SPDEF, RPS16P9, CTSE, SERPINA4, MUC6, CCKBR, FOXA1, LSR, C16orf89, HID1, JUN, VSIG1, ADGRA2, AC234582.1, TSPAN8, HPN, ATP4B, LENG8, SLC4A4, IHH, A4GNT, SLC60A1,
DDAH1, SULT1C2, C9orf152, LGALS2, CTDSP1, GPRC5B, CBLIF, RP11-958N24.2, MTND4P20, H2AC18, GPRC5C, SLC25A5P1, SMIM24, FOXQ1, SPINK1, TOX3, CLIC6, MECOM, CYP2S1, PRR15L, PPARG, ADH1C, RP11-40A7.2, CYP2W1, RP1-241P17.4,
SRRM2, FMOD, RP11-1267H10.4, CAPZA3, HNRNPA1P65, EEF1G, TMEM92, GCG, GOLM1, RGS4, ETNK1, CGN, BX842568.2, KISS1, DAPK1, HDAC1, GALNT3, LGR5, HNRNPA1P47, GLB1, HTR1B, NR0B2, ERN2, RUSF1, CCKAR,
ORM2, KCNJ16, NOTUM, SLC38A11, BAHCC1, LRP5, GATM, RP11-290D2.5, RNF128, LASP1, RP11-420K10.1, BMP2, ALDH1A1, KCNK16, RP11-395P16.1, RPL3P2, AC010132.11, DNAJC19P6, H2AC9P, SIK2, PPM1H, UGT8, SGK2, CTSH, FOLR3,
TMEM63A, SEMA4G, RPS6, ERGIC1, SLC29A2, FOXA3, RP11-448N11.2, FZD5, EEF2, MMP15, MYO15B, MEIS3P2, RP5-1068B5.1, TAF6L, CHGA, FAR1, SLC17A9, SIDT2, MOGAT2, TAS2R6P, DUSP8P1, AC016708.2, PRRC2A, RNF5P1, RGL3,
AFM, OR6L2P, RAP1GAP2, C2orf72, PFKL, MTCYBP16, SREBF2, HNF4A, SLC44A3, NKX6-3, TMEM238L, RP11-77O7.1, COQ8A, ACSS1, CLU, LRIG1, MTCO1P40, CHKA, SLC39A14, AC037459.4, MYO1A, CDHR5, ESRRG, ZFP36L2, PDX1,
SOX9, RFLNA, NHSL3, SEL1L3, CLDN2, SI, TMEM38A, ATN1, PNMA6B, TMPRSS2, MUC5B, MEP1A, CD46, CLCA1, ANXA4, PDIA5, PCDHA8, MUC5AC, TBC1D3C, GSTA1, STAT6, ARL14, MUC3A, DMBT1, GALNT12,
LLGL2, VEGFA, RP1-130H16.18, PSCA, ZMIZ2, ABCC3, TMC4, GPER1, GMDS, RP11-433P17.1, RPL7P15, ATF3, MBD6, CPD, HNF1A, RASSF7, AGPAT5, MTND4P12, NSUN5P1, RP11-589F5.4, RPL7L1P3, CTD-2005D20.1, SLC12A2, CDH17, CCNL2,
SH3BGRL2, HPDL, MLLT6, PRR12, KB-1269D1.8, UGT2B15, APOA1, TRAK1, MLNR, SLC4A2, SRCAP, PAPSS1, IL33, RP1-290I10.2, RP11-514P8.7, NR4A1, VIL1, FGFR4, RP5-862P8.2, TSPAN15, GANAB, TMEM123, MAGI1, ISX, TBC1D3E,
SNRNP70, HNRNPH1, ENPP7, EPN1, ST6GALNAC1, APOA4, PRXL2B, BTNL3, LNX2, CYB5R1, HABP2, MTND2P28, SEMA3B, MUC1, GJB1, GPT2, MT-CO1, SLC38A10, CHMP4C, SLC30A1, PPP1R13B, FBXO2, CTD-2545G14.7, EMID1, RP11-274B21.4,
MIR1199, GALNT7, ZFPM1, DEPTOR, TNFSF13, MADD, MST1L, GBA2, AMHR2, PBX2, CCNT2, DDC, FA2H, DVL3, GDF15, C1GALT1, ACE2, ATP8B1, TMED6, DNM2, FOXO6, SLC44A4, CKB, EPS8L3, PBLD
